Organism: Homo sapiens
Source: Enrichr library DisGeNET
Set type: genes associated with a disease
Resource: https://www.disgenet.org

Genes (17):
- AR (androgen receptor)
- ATP5F1B (ATP synthase F1 subunit beta)
- BACE1 (beta-secretase 1)
- CSF3 (colony stimulating factor 3)
- HAP1 (huntingtin associated protein 1)
- HMOX1 (heme oxygenase 1)
- HSPA5 (heat shock protein family A (Hsp70) member 5)
- HSPA8 (heat shock protein family A (Hsp70) member 8)
- HTT (huntingtin)
- HYOU1 (hypoxia up-regulated 1)
- MIR29A (microRNA 29a)
- NQO1 (NAD(P)H quinone dehydrogenase 1)
- P4HB (prolyl 4-hydroxylase subunit beta)
- PDIA3 (protein disulfide isomerase family A member 3)
- RBPJ (recombination signal binding protein for immunoglobulin kappa J region)
- TBP (TATA-box binding protein)
- TSHZ1 (teashirt zinc finger homeobox 1)

Gene set: SPINOCEREBELLAR ATAXIA 17
